# glial cell projection

Organism: Xenopus laevis
Source: Gene Ontology annotations
Aspect: cellular component
Evidence codes: ISS sequence or structural similarity

A prolongation or process extending from a glial cell.

Genes annotated directly (2):
- fmr1.L (fragile X messenger ribonucleoprotein 1 L homeolog): located in, ISS
- fmr1.S (fragile X messenger ribonucleoprotein 1 S homeolog): located in, ISS

Identifier: GO:0097386
Parent terms: is a plasma membrane bounded cell projection
